Organism: Homo sapiens
Source: TFLink, small- and large-scale evidence

Targets (1084):
MROH8, MVP, SAP30L, GABPA, CEACAM1, SLC25A28, RPLP0, CTTNBP2NL, ATF7, DCAKD, ZNF695, FAM53C, FBXO33, PTOV1, SP2, RAB3A, MORN2, CCDC192, POLR3A, RNF186, HYKK, FLAD1, GET3, INAVA, NDUFAF8,
SLC26A2, ULK3, MEAF6, ANXA4, RAB11A, STX10, RAG1, MSMO1, SPRYD3, RNF181, HNRNPUL2-BSCL2, DNAJB5, MPZL1, AMACR, POLR2I, CNOT1, AFMID, DCAF6, LIN54, CDK16, KATNB1, TMEM219, VPS72, RAB28, TMEM94,
EEF1A1, UNG, COPS5, ZNF789, CDCA7L, CAMTA1, TRIP10, ZNF77, ST7L, RND1, CCDC124, MACO1, HEXA, GATAD2A, PGP, LSM3, STARD7, ZSWIM3, EFNA1, FAM219B, ZNF721, SEMA3C, ETV2, FAM43A, RPLP1,
HDGFL2, CXCL2, PPT2, CA11, AP2A1, CENPK, CPEB4, PPP1R1B, IGFL4, CEP89, RPL22, MPV17L2, SLC35E2B, TAF8, PWWP2A, ZNF678, OGFOD2, SLC17A5, TRAPPC13, KIF16B, PCBP1, SRI, ZDHHC2, CPSF2, WBP1,
PGRMC2, TMBIM6, ANAPC13, DNAJA3, SPATA17, ZCCHC7, RIC8A, HERC3, RMI2, MRPS27, NEMP1, STK35, MTMR12, CHD1, CNOT10, STARD3NL, ABCB9, COPE, GPR160, CALM1, ALKBH6, AQR, FRMD6, S100A14, PPP2R5A,
ARPC4, KAT6B, MRPL36, ZNF410, C5orf22, TYMS, ZBTB26, ZBTB3, UCHL3, AHCYL2, NAB1, MEIS1, SPG7, COL6A2, ATF7-NPFF, TMX2, CHCT1, TXNL4B, POLR1A, CEP152, PROSER1, MRPS24, METTL13, GABARAPL1, BRIP1,
NHLRC3, ORC6, FBXO5, PQBP1, TSPYL1, TCF19, COG5, ZNF576, LRRC61, DPP9, SCAI, NFE2L1, ZNF555, EPS8, SEC24A, SRRM5, FKBP3, TOM1L2, C6orf62, UQCRH, HNRNPUL2, DDX49, GBF1, ANP32A, SERINC4,
C17orf75, DAP3, PHLDB2, AKR1D1, HINFP, MRPS11, MINDY2, TMPO, HSCB, TMEM62, RNF5, HNRNPU, MEGF11, DNM2, CEP41, PAIP2B, CDIPT, RNF13, MTO1, STRIP2, CEP57, HDAC2, SUCO, MOCS3, FAM156A,
CLDN7, ZNF12, BZW1, C21orf91, SHROOM3, LIMA1, PMF1, TTC16, DPAGT1, TRAF7, ARL16, PYGO2, MCM3, PEAK1, KHSRP, ABHD16A, CCHCR1, NACA, GSK3B, HMGN4, ARHGAP19, UVRAG, ATPSCKMT, CCDC61, ARRDC4,
NME2, TEPSIN, TUBB4B, TSEN15, STT3A, TRIM9, ACYP2, RAB8A, TIGD5, PARK7, PPM1L, RBM15, STK11IP, DNAJB12, SYNCRIP, CYB5B, TAFA2, RHOQ, ZNF689, MAP3K13, BBX, TTLL7, LSR, HOXB6, WDCP,
BRAT1, FOSL2, PNKD, HSPA1A, CDK2AP2, SUMF2, ZKSCAN5, RPS14, ELP4, TOP2A, GALT, SIRT4, ZNF207, TTC13, ZNF629, HYOU1, SPAG5, ABCA7, TRA2B, TRIM23, OGT, H4C1, CHD6, SPRED2, TRAF2,
POLR1G, RBM22, ZNF273, GLCCI1, GOLM2, FRAT1, SPAG7, ELOB, PARP2, GOLPH3L, VRK3, EIF3B, MOSPD3, COX6B1, THAP8, CNPY3, CFAP418, CDC20, TPX2, DPH2, EIF3F, ACTR2, NIPAL3, RAB5B, NOL6,
BBLN, TIMM8B, TCP11L2, UIMC1, TULP3, DGKA, HMG20A, CENPP, STPG1, PTCD3, DUS4L, ZNF414, BOD1L1, ANAPC15, DOLPP1, MORN4, SATB2, TNIP1, GLRX5, FSTL4, HSP90B1, BCAS3, DCAF17, RPL23A, PTRH1,
MTMR4, GPRC5A, DCAF7, TSC22D1, UBE2D3, RPN2, NEDD4L, FRAT2, H2BC13, DPM1, RMI1, PKNOX1, KLHL20, ATG101, SNX3, ZNF106, H2AC11, DCTN4, ECE1, RTRAF, YJU2, POR, COMMD6, FOS, KIAA0319L,
SMIM7, ZC3HC1, DPF3, SMC3, ZNF574, AVL9, TENM3, RFWD3, DPH3, MCEE, UBP1, ASF1B, KDM4A, DROSHA, CIC, UBA52, UQCR10, GGCT, SETD9, SCAF1, EHMT2, DYRK1A, LARP4, HHAT, MYL11,
PRR14, RUVBL1, ACOT8, CCDC77, RAB2B, ARPC4-TTLL3, TBC1D10B, RBM42, CFAP298, NKAPD1, SEMA4B, ZCCHC10, GSPT1, DDOST, VPS28, AGPAT1, KPNB1, RPL37, RPL18, KANK3, FLCN, VPS35, ANP32E, CCNB3, RALY,
AATF, IGF2BP3, BTN2A2, ZNF473, ADPRHL1, ATG16L2, RBM7, TRMT44, TMEM69, CSNK1G3, RPS6, FDPS, SRSF1, SPRY4, BLOC1S6, OSBP, HSF2, PSIP1, TMEM161A, ACYP1, ARMH4, RAB11B, TCP1, HOXC6, MYL12B,
ZCWPW1, ARMC1, COX18, PEX39, DDR1, KLF5, H2AZ2, TBCB, NR2F1, SCUBE2, DNMBP, PDE4D, MNT, ANKHD1-EIF4EBP3, AKAP8L, RMND5B, FHIT, TSTD1, NPDC1, TYW5, ADGRV1, CFAP298-TCP10L, AP4M1, GMDS, GPR108,
MBTD1, VASP, GIPC1, AMBRA1, MAEA, KAT7, ZNF436, TMEM39A, BCL6, SERPINB6, TEDC1, ACTL6A, MRPL46, EED, NAIF1, HDAC6, FAAP24, PPP1R13L, ZNF680, RPL19, PCYOX1L, PRKCI, RNFT1, ARVCF, CDC42EP4,
KLHDC10, BCL2L1, RBBP6, PRR11, RBKS, BCCIP, IDH3A, UBA1, FIZ1, JUP, HNRNPH1, ACP6, TMEM160, NCDN, LSM4, TANK, TTLL5, RNASEK-C17orf49, PKIA, FAM227A, LRRC31, TARDBP, NCOA2, GPT2, TTC9C,
LIPE, DECR1, RSL24D1, CDC25C, CHEK2, RIOK2, XPO1, RHCE, RPS12, CENPA, CMC2, TMEM60, NAA80, LSG1, COXFA4L3, PURB, IL23A, RPL7L1, SHC1, HYCC1, IMMP1L, SIGMAR1, SKA2, PRADC1, H2AJ,
ZDHHC5, SOCS5, AP3M2, CDK1, BAZ1B, IRGQ, ZNF687, HSPA8, ZNF785, OXNAD1, ANAPC5, UROS, CCT7, CHMP3, H2AC4, PRDX2, TTC7A, OGA, ANKRD11, JAG1, ZSWIM4, CENPF, DGAT2, NOP16, ARID1A,
TMEM45A, CNEP1R1, PROSER3, HNRNPL, SS18, TPD52, RPL30, METTL17, AKR1E2, ASNS, PIP4K2B, FEZ2, SHARPIN, PRKCE, EIF5, SARNP, RPS19, HELQ, NFKBIB, UQCRC2, GNB2, MADD, FAM161A, FAM110A, MRPL15,
ANKRA2, DGCR8, CREBRF, TMCO1, NMD3, TDRKH, CENPM, WRAP53, KCTD9, ANKMY2, H3C1, RIBC1, SECISBP2L, CEP164, ABHD2, PRR15, NUBP2, VPS41, SNX8, ZFYVE21, HOMEZ, RBM27, FRYL, PMEL, GTF3C5,
LRPPRC, RFX1, VCP, SMARCAL1, VDAC1, ARRDC3, ATP5MK, KBTBD2, SASH1, PAFAH1B3, TBC1D1, FDFT1, NR2F2, CYB5D2, SGK2, POLR1D, DOK4, IBTK, CDC23, SH3RF2, CDCA3, CWC27, ZMYND8, NDUFB2, RHBDD1,
BABAM1, ANKRD17, DHX57, BMAL1, ILF3, PLEKHG5, UBE2S, RNF34, PDCD11, CHCHD6, MYC, ZNF431, PUS1, UBALD2, DDX6, MYO9B, NPHP4, DDX21, INPP5B, ZBTB4, ANKZF1, GOLT1B, PLEKHG2, CEP63, ZNF354B,
CREB3L2, KPNA6, POC5, BATF2, H2BC15, ABHD11, IFT52, SEL1L, MICAL3, MTERF3, LIN52, HNRNPK, BZW2, USF3, PDE6D, MYL12A, ISCU, ABLIM1, YY1AP1, NHP2, HSPA1B, DNAAF5, ARMH1, TBC1D22A, SYS1,
ALDH6A1, ASAH1, CCND3, TMC4, HYAL3, CD164, OTUB2, ZBTB5, NOP2, RBBP5, UBE2B, ALKBH7, MPND, TMEM260, TTBK2, RMDN3, FAM120AOS, TMEM150B, EIF2AK3, RPL18A, LMBR1, TCAIM, TMEM38A, CCT5, CDCA2,
DSE, BRD2, TUBB, BNIP2, ZFAND6, CALM2, HOXD3, MTOR, SPC24, AGFG2, RBM39, AKT1S1, RMND5A, PRKDC, ZC2HC1C, COQ8A, ANAPC7, ERI3, HJURP, CBR4, OXR1, EVI5L, WASF1, USP15, KMT5C,
DRC10, CFAP221, H2AC12, ATP5F1B, PPFIBP1, RPS27, USP3, SQSTM1, CSPP1, RRAS, METTL8, COQ7, PFN2, RBCK1, TJP3, CARS2, ZWINT, MAOA, TMA7, GALK2, CLRN3, ZNF267, PPIA, JPT1, MEPCE,
DCUN1D3, ANKHD1, HIGD2A, NDUFB1, CEP131, CREB1, MRPL48, SART3, SARS2, ALKBH1, RECQL, ALDH2, EDEM1, FUT8, MIA2, RGMB, GPATCH2, GSTO2, TM9SF4, ZNF691, PPFIA3, FRMD5, MAT2A, TOP2B, WHAMM,
SREK1, PLPBP, COPZ1, UFSP2, MED19, HNRNPUL1, UEVLD, RAD51B, FAM174B, FKBP9, PER2, ALDH1A2, FAM76B, PLA2G2A, PPP5D1P, TOX4, CUL2, NR6A1, PNN, TMEM53, DRC3, TRIM33, KDM3A, MCM4, LENG1,
SPC25, NXPE4, PHTF2, MSANTD4, PDXDC1, HGS, IFIT3, MAF1, HSP90AA1, DPF2, ZZEF1, CCNB1, ATP5MC1, WDR5B, ENO3, CDON, YIF1A, NOCT, DDX3X, LRRC41, MLEC, ACTR3C, PHPT1, VPS37C, ORMDL2,
CFAP96, RBM47, ZNF564, PRMT1, DOHH, TADA3, PHF14, DDIAS, SERF2, DHX38, ADAMTSL5, RCCD1, THAP6, IFIH1, PRRT1, IPO13, TCTN3, HMGB1, STAP2, PURA, KIF1B, NLK, PICK1, GRIPAP1, PTDSS1,
PCNT, GLRX, CFAP20, AKAP9, ING1, COPS7B, TAF15, ISY1, BNIP1, PIH1D2, UBXN8, XRCC3, TLL2, SNX1, SIRT2, UTP18, MTMR14, CADPS2, POLR2A, TRAFD1, SLBP, MGRN1, PBX1, WTAP, RHOBTB3,
NRL, SRC, FBRS, JMY, USP5, AP1G1, AFF1, TIMM17B, ZNF92, SLC25A42, DRAM1, SFXN5, LANCL2, RHBDD3, P4HB, IFT27, HOXA3, VDR, EEF1D, SREK1IP1, MCM7, ANKRD13A, HAUS8, TPCN1, HDAC5,
EWSR1, ATF6, DIAPH1, SPHK2, POLR1B, ATP6V1E2, GATAD2B, TIMM44, RRBP1, AAMP, ATG9A, ULK4, DDA1, SHKBP1, TXNIP, PIERCE2, FAM168A, UBE2C, NMT1, PRCP, CAND1, MED24, LIN37, HDAC1, ZNF823,
SSBP1, CALM3, SPSB3, CEP250, HAT1, ALDH4A1, DNAJC7, TNFSF9, ZFAND3, SLC16A5, NOL8, AKIRIN1, ZNF524, CFAP43, MALSU1, CENPE, LMAN2, TARS2, ZSCAN20, DNMT1, RUFY1, NR4A2, PHRF1, DNAJC28, PDK2,
SMC1A, PGGT1B, PSMA3, MVD, PRELID2, SLC7A11, ARIH1, FAM117A, CSNK2A1, PIF1, MAGI3, FUS, PYGB, DCAF11, SYS1-DBNDD2, C1QTNF6, NFATC2IP, EML2, ZDHHC7, GPBP1L1, LYRM1, ZNF709, OXSR1, MSL3, TRNAU1AP,
HYAL2, CENPN, BET1L, H2AX, NRSN2, SELENOW, TMEM218, ERCC6L2, PLS1, DISP3, PTGES3, ZNF526, TRAF6, PRKACA, TTF2, KCNAB2, MBNL1, FIS1, TK1, DEDD2, MAT2B, MICOS10-NBL1, TPBG, DHFR, WASF2,
NGDN, PSMC3IP, POLG, CALR, SERINC5, HMGCS1, SLC25A25, EXOC4, ERI2, TBC1D17, ATP8A1, GRPEL2, MTFR2, ABHD12B, FOXP1, DNAAF3, TRIM68, SYVN1, ASH1L, HSP90AB1, ARID4A, CBY1, VARS1, NIPSNAP2, CIAO2A,
AHRR, MRPL18, WDR45, RNASEK, ISL2, GBA1, NECTIN3, ZNF219, CYTH2, ZBTB20, NUMB, MFSD6, PAN2, PFDN4, DCAF15, HBP1, CKAP5, DHCR24, SLC7A6, HNRNPC, TICRR, PABPN1, ZNF774, PPWD1, HSPB6,
PDXP, KDM4B, HIBCH, MSH3, MAIP1, DMXL2, AP5Z1, KRT8, FAM13A, LRIF1, EIF4A1, TANGO2, OGDH, NFX1, CDKL3, CKS1B, MICOS10, PCLAF, WDR62, GCA, NABP1, EML6, COQ5, TNRC6B, ACBD5,
PIK3R3, CDC40, C21orf58, ARG2, OS9, DUT, OXA1L, INKA2, RPRD1B

Transcription factor: AEBP2 (AE binding protein 2)
